CLK4 (CDC like kinase 4)
Homo sapiens, KEA3, Cheng.PPI library

Content: binding partners compiled by Cheng and colleagues

Interacting proteins (5):
CLASRP, HSPB2, JMJD6, RNF181, UBL5
